Organism: Rattus norvegicus
Source: miEAA, GO Annotations indirect mature

microRNAs (1):
rno-miR-193b-3p

microRNA set: hematopoietic stem cell migration (GO:0035701)
